Organism: Homo sapiens
Source: Rat Genome Database disease ontology annotations
Evidence codes: IAGP association of genotype and phenotype

Genes annotated directly (1):
- ATP6V0C (ATPase H+ transporting V0 subunit c): IAGP from ClinVar; IAGP from OMIM; IAGP from ClinVar PMID:25741868

Disease: early-onset epilepsy 3
An epilepsy characterized by infantile or childhood onset of various types of seizures with variable global developmental delay and intellectual disability that has material basis in heterozygous mutation in the ATP6V0C gene on chromosome 16p13.3.
Identifier: DOID:0070472
Synonyms: early-onset epilepsy 3 with or without developmental delay; EPEO3
Parent terms: is a autosomal dominant disease; is a early-onset epilepsy
